Organism: Homo sapiens
Source: ChEA3 tissue library, ovary
Content: genes co-expressed with the factor in samples of this tissue

Co-expressed genes (300):
RP11-93O14.1, AC083899.1, ALG1L11P, MLNR, GALNT17, RP11-210L7.1, RP11-616M22.10, ENPP7P13, RPL19P11, EEF1DP1, FNDC9, RP11-680G24.4, GU182351.10, RP11-132E11.4, RP11-467M13.2, RNF152P1, KRTAP10-2, PDE9A, SLC34A1, AC012362.3, NRG2, LMX1B, RP11-274B21.12, CRYBB2, TSSK1B,
DUTP8, ENPP7P4, RP11-114N19.5, SPDYE14, DIPK1C, OR6C64P, ZDHHC19, LRCOL1, LRRC71, CYP2D8P, AC005034.2, RP11-60C6.6, PRDM16, PVALEF, CDCA4P3, RP11-151H2.1, AANAT, SPAAR, TAS1R1, TNFRSF18, QTRT1, RP11-8L8.1, CTD-2105E13.6, MGRN1, NPBWR2,
SLC29A4, MYADML2, LFNG, CIMAP1C, HMGB3P3, ADRA2C, H2BC20P, RP5-979D14.1, CXXC1, CICP10, RP11-348H3.2, MTNR1A, SRMS, ACVR1B, AKT1, MRGPRE, ABCD1P3, GNG13, LMTK1, PHF2P2, CCNQP1, RCBTB2, GPR146, ASPHD2, RP11-402G3.5,
RP11-216P16.7, KLF2P3, XXCOS-LUCA11.5, EPS8L1, PANK4, CFAP157, SLC19A1, CEL, CBX4, RP11-552E4.2, PFKL, CICP3, RP11-149F8.4, SLC34A3, KB-1592A4.16, ADAM18, MANF, ASPSCR1, LL22NC03-88E1.17, PCGF2, SLC2A8, MTND4LP3, ODAD3, RP11-820I16.2, RILPL1,
MPP2, HROB, ESPN, RP11-403P14.1, CD276, PIANP, UCP3, SLC5A2, OBSL1, RP11-716A19.3, CCDC71, TOLLIP, CUX2, CLIP3, AC008132.13, BP-2171C21.6, PCSK2, RP11-480G7.2, DRD2, TESK1, TEKT2, ZMIZ2, SIX5, BRME1, RP11-435I10.5,
ENTPD2, CCNO, FBXL16, PTGER1, USP19, FIZ1, PIP4K2B, LHB, KDM1A, SCRN2, BTBD2, PYDC1, GATD3, KRTAP5-6, CH17-184J24.1, LRFN3, LLNLR-304A6.2, CPSF1P1, RUNX3, ZNF628, ADAMTSL2, PLEKHN1, ZNHIT2, DGKQ, DMAC2,
ZNF8-ERVK3-1, CDKN1C, SCARF2, RP3-393P12.1, PKN1, RP11-276H19.4, SLC66A1, RPL23AP85, BTG1P1, NDUFS7, ZBTB45P1, PGAP3, EDN2, KIF1A, RTL10, PGAM2, ZNF672, RP11-363H12.1, AC113404.1, AP5Z1, MATN1, RP11-603B24.2, CHCHD2P6, LTC4S, CRYBG2,
DDX51, AQP12B, TCF15, TAMALIN, CDK8, ARAP1, PEX10, OR5BQ1P, NACC1, SH3GL1, TMEM150B, RFX1, CIC, RPTOR, ZSCAN25, RIPOR3, AC115115.4, ORAI1, H4C16, ITGB4, IL11RA, DIRAS1, JMJD7, TBCD, PABIR2,
GRK6P1, RP11-79J24.1, UCK1, MUC5B, CFAP410, CTB-23I7.1, RAVER1, SCNN1D, POLRMT, CTC-559E9.2, INSYN2A, SLC6A8, BRD4, NCDN, MRPL17, EPN1, PCDHGA4, RHOT2, SKI, GPR153, RAMP1, EFEMP2, CTDSP1, ASPNAT, ZSWIM4,
RP11-18O11.1, HPS4, CATSPERQ, MNT, RASGEF1A, LCN10, CHRNB2, SIN3A, MLC1, MYH7B, DOC2B, BCL2L1, FCHO1, PDLIM2, LCNL1, MCOLN1, PPFIA3, TBC1D16, IGHMBP2, MTATP6P13, BATF2, PKD1, RGS11, FOXA2, KB-288A10.19,
MCRIP2P2, ALG1L8P, KSR1, PLXNA1, RP5-925F19.1, DGKZ, RP11-297L17.6, CCNB1IP1P3, AGPAT5P1, KIAA2013, GNPTAB, RPL7AP71, RHOQP1, DNPH1, CCDC40, BRF1, ZNF790, FLG, CTB-79E8.3, CALHM3, RP11-745H7.1, HERC2P11, HIGD1AP15, THAP8, FSCN1P1,
FBXL15, ACTG1P3, RP11-750I4.2, FZD10, MDFI, PHLDA3, FBXO41, RP6-166C19.12, RP6-166C19.13, RP6-166C19.15, RP6-166C19.19, RP6-166C19.21, DLGAP5P1, XKRY, XKRYP7, GU182360.3, AC005042.1, AC006335.10, AC006335.6, AC006366.3, AC006445.1, AC006499.9, AC007274.2, AC007322.1, AC007322.3

Transcription factor: ZNF771 (zinc finger protein 771)
